Organism: Danio rerio
Source: Alliance of Genome Resources disease annotations
Evidence codes: IEA electronic annotation

Associated genes (1):
- catip (ciliogenesis associated TTC17 interacting protein): implicated via orthology, IEA based on CATIP (Hsa)

Disease: spermatogenic failure 54
A spermatogenic failure characterized by male infertility due to oligoteratoasthenozoospermia, with markedly reduced sperm counts and severely reduced or absent sperm motility that has material basis in homozygous or compound heterozygous mutation in the CATIP gene on chromosome 2q35.
Identifier: DOID:0112335
Synonyms: SPGF54
Parent terms: is a autosomal recessive disease; is a spermatogenic failure
